UGT1A10 (Homo sapiens): relations recorded in curated interaction databases

UGT1A10 interacts with A2ML1 (IntAct/BioGRID) [PMID 26186194, 28514442, 33961781]; ANXA1 (BioGRID) [PMID 26186194]; APP (BioGRID) [PMID 21832049]; ART5 (BioGRID) [PMID 33961781]; CALML5 (IntAct/BioGRID) [PMID 26186194, 28514442, 33961781]; CHID1 (BioGRID) [PMID 33961781]; CRABP2 (IntAct/BioGRID) [PMID 26186194, 28514442, 33961781]; EVPL (BioGRID) [PMID 26186194]; FAS (BioGRID) [PMID 33961781]; FGFR4 (BioGRID) [PMID 33961781]; GUSB (BioGRID) [PMID 33961781]; IGHG1 (IntAct) [PMID 28514442]; IGKC (IntAct) [PMID 28514442]; IVL (IntAct/BioGRID) [PMID 26186194, 28514442, 33961781]; KLK10 (IntAct/BioGRID) [PMID 26186194, 28514442, 33961781]; LCN2 (IntAct/BioGRID) [PMID 26186194, 28514442, 33961781]; MANEA (IntAct/BioGRID) [PMID 26186194, 28514442]; NAGLU (BioGRID) [PMID 33961781]; OLFM2 (BioGRID) [PMID 33961781]; OS9 (IntAct/BioGRID) [PMID 26186194, 28514442]; POGLUT1 (BioGRID) [PMID 33961781]; PPL (IntAct/BioGRID) [PMID 26186194, 28514442, 33961781]; PPP2R5A (BioGRID) [PMID 26186194, 28514442]; PPP2R5B (BioGRID) [PMID 26186194]; PSMD10 (BioGRID) [PMID 26186194, 28514442].
UGT1A10 interacts with S100A7A (IntAct/BioGRID) [PMID 26186194, 28514442, 33961781]; SERPINB3 (BioGRID) [PMID 33961781]; SERPINB4 (IntAct/BioGRID) [PMID 26186194, 28514442, 33961781]; SERPINB5 (BioGRID) [PMID 26186194]; SMAD3 (BioGRID) [PMID 33961781]; UGT1A1 (IntAct) [PMID 20610558]; UGT1A3 (IntAct) [PMID 20610558]; UGT1A4 (IntAct) [PMID 20610558]; UGT1A6 (IntAct) [PMID 20610558]; UGT1A7 (IntAct/BioGRID) [PMID 20610558, 26186194, 28514442, 33961781]; UGT1A8 (IntAct) [PMID 20610558]; UGT1A9 (IntAct/BioGRID) [PMID 20610558, 28514442, 33961781]; VCP (BioGRID) [PMID 35562734]; ZFP69B (BioGRID) [PMID 33961781].